# chemokine (C-C motif) ligand 21 binding

Organism: Macaca mulatta
Source: Gene Ontology annotations
Aspect: molecular function
Evidence codes: IBA biological aspect of ancestor; IEA electronic annotation

Binding to chemokine (C-C motif) ligand 21.

Genes annotated directly (1):
- CCR7 (C-C motif chemokine receptor 7): enables, IBA; IEA

Identifier: GO:0035758
Synonyms: CCL21 binding
Parent terms: is a C-C chemokine binding
